Organism: Homo sapiens
Source: miEAA, GO Annotations indirect mature

microRNAs (19):
hsa-miR-214-3p, hsa-miR-3191-5p, hsa-miR-335-5p, hsa-miR-3664-5p, hsa-miR-412-3p, hsa-miR-4743-3p, hsa-miR-4768-5p, hsa-miR-4778-5p, hsa-miR-6728-3p, hsa-miR-6740-3p, hsa-miR-6754-3p, hsa-miR-6809-3p, hsa-miR-6817-3p, hsa-miR-6833-3p, hsa-miR-6837-3p, hsa-miR-6845-3p, hsa-miR-6873-3p, hsa-miR-7110-3p, hsa-miR-942-5p

microRNA set: negative regulation of single-species biofilm formation in or on host organism (GO:1900229)
